# central nervous system neuron development (GO:0021954)

Organism: Homo sapiens
Source: miEAA, GO Annotations indirect mature

microRNAs (376):
hsa-miR-10b-3p, hsa-miR-1193, hsa-miR-1206, hsa-miR-122-5p, hsa-miR-1229-5p, hsa-miR-1236-3p, hsa-miR-124-5p, hsa-miR-1244, hsa-miR-1246, hsa-miR-1249-5p, hsa-miR-1255a, hsa-miR-1255b-5p, hsa-miR-1257, hsa-miR-125a-3p, hsa-miR-1262, hsa-miR-1265, hsa-miR-1266-5p, hsa-miR-1275, hsa-miR-1277-5p, hsa-miR-128-3p, hsa-miR-1286, hsa-miR-1289, hsa-miR-129-5p, hsa-miR-1290, hsa-miR-1293,
hsa-miR-1303, hsa-miR-130a-3p, hsa-miR-130b-3p, hsa-miR-134-3p, hsa-miR-138-1-3p, hsa-miR-142-3p, hsa-miR-144-3p, hsa-miR-144-5p, hsa-miR-145-3p, hsa-miR-147a, hsa-miR-148a-3p, hsa-miR-148b-3p, hsa-miR-149-3p, hsa-miR-155-5p, hsa-miR-15a-5p, hsa-miR-15b-5p, hsa-miR-16-5p, hsa-miR-181a-2-3p, hsa-miR-181a-5p, hsa-miR-181b-5p, hsa-miR-181c-5p, hsa-miR-181d-5p, hsa-miR-185-5p, hsa-miR-18a-5p, hsa-miR-18b-5p,
hsa-miR-190a-3p, hsa-miR-1915-5p, hsa-miR-192-5p, hsa-miR-193b-5p, hsa-miR-195-5p, hsa-miR-197-3p, hsa-miR-197-5p, hsa-miR-200c-3p, hsa-miR-204-5p, hsa-miR-21-5p, hsa-miR-216a-3p, hsa-miR-22-3p, hsa-miR-223-3p, hsa-miR-223-5p, hsa-miR-2276-3p, hsa-miR-2355-3p, hsa-miR-2355-5p, hsa-miR-2392, hsa-miR-24-3p, hsa-miR-2467-5p, hsa-miR-27a-3p, hsa-miR-27b-3p, hsa-miR-27b-5p, hsa-miR-296-3p, hsa-miR-297,
hsa-miR-301a-3p, hsa-miR-301b-3p, hsa-miR-302a-3p, hsa-miR-302b-3p, hsa-miR-302c-3p, hsa-miR-302d-3p, hsa-miR-302e, hsa-miR-3065-5p, hsa-miR-30a-5p, hsa-miR-30b-5p, hsa-miR-30c-5p, hsa-miR-30d-5p, hsa-miR-30e-5p, hsa-miR-3119, hsa-miR-3132, hsa-miR-3133, hsa-miR-3145-3p, hsa-miR-3157-3p, hsa-miR-3162-3p, hsa-miR-3165, hsa-miR-3167, hsa-miR-3173-3p, hsa-miR-3175, hsa-miR-3177-5p, hsa-miR-3190-3p,
hsa-miR-32-5p, hsa-miR-3202, hsa-miR-320a-3p, hsa-miR-329-3p, hsa-miR-335-5p, hsa-miR-34c-5p, hsa-miR-3529-3p, hsa-miR-362-3p, hsa-miR-363-5p, hsa-miR-3650, hsa-miR-3658, hsa-miR-3666, hsa-miR-3672, hsa-miR-3677-5p, hsa-miR-3679-3p, hsa-miR-3681-3p, hsa-miR-370-5p, hsa-miR-372-3p, hsa-miR-373-3p, hsa-miR-374a-5p, hsa-miR-374b-3p, hsa-miR-374b-5p, hsa-miR-375-3p, hsa-miR-378a-5p, hsa-miR-382-3p,
hsa-miR-3908, hsa-miR-3911, hsa-miR-3915, hsa-miR-3924, hsa-miR-3926, hsa-miR-3928-3p, hsa-miR-3934-3p, hsa-miR-3934-5p, hsa-miR-3941, hsa-miR-3974, hsa-miR-411-5p, hsa-miR-424-5p, hsa-miR-425-5p, hsa-miR-4252, hsa-miR-4257, hsa-miR-4271, hsa-miR-4277, hsa-miR-4284, hsa-miR-4286, hsa-miR-4295, hsa-miR-4305, hsa-miR-4306, hsa-miR-4312, hsa-miR-4320, hsa-miR-4434,
hsa-miR-4446-5p, hsa-miR-4474-3p, hsa-miR-4475, hsa-miR-4476, hsa-miR-4477b, hsa-miR-4483, hsa-miR-4501, hsa-miR-4510, hsa-miR-4511, hsa-miR-4516, hsa-miR-4517, hsa-miR-4518, hsa-miR-4524a-5p, hsa-miR-4524b-5p, hsa-miR-4525, hsa-miR-4527, hsa-miR-4531, hsa-miR-4533, hsa-miR-454-3p, hsa-miR-455-3p, hsa-miR-4639-5p, hsa-miR-4643, hsa-miR-4644, hsa-miR-4659a-3p, hsa-miR-4659b-3p,
hsa-miR-466, hsa-miR-4661-3p, hsa-miR-4662a-5p, hsa-miR-4665-5p, hsa-miR-4684-5p, hsa-miR-4701-3p, hsa-miR-4701-5p, hsa-miR-4710, hsa-miR-4715-3p, hsa-miR-4722-3p, hsa-miR-4722-5p, hsa-miR-4723-5p, hsa-miR-4725-3p, hsa-miR-4728-5p, hsa-miR-4731-5p, hsa-miR-4735-3p, hsa-miR-4747-5p, hsa-miR-4753-3p, hsa-miR-4753-5p, hsa-miR-4755-3p, hsa-miR-4755-5p, hsa-miR-4763-5p, hsa-miR-4769-3p, hsa-miR-4772-3p, hsa-miR-4777-5p,
hsa-miR-4779, hsa-miR-4789-3p, hsa-miR-4793-5p, hsa-miR-4795-5p, hsa-miR-4796-3p, hsa-miR-483-5p, hsa-miR-490-5p, hsa-miR-493-3p, hsa-miR-493-5p, hsa-miR-495-3p, hsa-miR-497-5p, hsa-miR-5001-3p, hsa-miR-5006-3p, hsa-miR-500b-3p, hsa-miR-501-5p, hsa-miR-5010-5p, hsa-miR-5011-5p, hsa-miR-503-5p, hsa-miR-5089-5p, hsa-miR-511-3p, hsa-miR-512-3p, hsa-miR-518a-5p, hsa-miR-518d-5p, hsa-miR-518e-5p, hsa-miR-518f-5p,
hsa-miR-5196-3p, hsa-miR-5196-5p, hsa-miR-519a-3p, hsa-miR-519a-5p, hsa-miR-519b-3p, hsa-miR-519b-5p, hsa-miR-519c-3p, hsa-miR-519c-5p, hsa-miR-520a-3p, hsa-miR-520a-5p, hsa-miR-520b-3p, hsa-miR-520c-3p, hsa-miR-520c-5p, hsa-miR-520d-3p, hsa-miR-520e-3p, hsa-miR-520g-3p, hsa-miR-520h, hsa-miR-522-5p, hsa-miR-523-5p, hsa-miR-525-5p, hsa-miR-526a-5p, hsa-miR-527, hsa-miR-541-5p, hsa-miR-548a-3p, hsa-miR-548ar-3p,
hsa-miR-548at-5p, hsa-miR-548az-3p, hsa-miR-548e-3p, hsa-miR-548f-3p, hsa-miR-548q, hsa-miR-548s, hsa-miR-549a-3p, hsa-miR-552-3p, hsa-miR-5579-5p, hsa-miR-5580-3p, hsa-miR-5583-3p, hsa-miR-5585-3p, hsa-miR-5589-5p, hsa-miR-561-3p, hsa-miR-567, hsa-miR-5683, hsa-miR-5688, hsa-miR-5692a, hsa-miR-5692b, hsa-miR-5692c, hsa-miR-5698, hsa-miR-5703, hsa-miR-574-5p, hsa-miR-576-5p, hsa-miR-578,
hsa-miR-580-5p, hsa-miR-581, hsa-miR-584-3p, hsa-miR-588, hsa-miR-603, hsa-miR-6074, hsa-miR-6127, hsa-miR-6129, hsa-miR-6130, hsa-miR-6133, hsa-miR-619-5p, hsa-miR-625-5p, hsa-miR-627-3p, hsa-miR-637, hsa-miR-640, hsa-miR-644a, hsa-miR-646, hsa-miR-6503-5p, hsa-miR-6504-3p, hsa-miR-6506-5p, hsa-miR-6511b-5p, hsa-miR-6515-3p, hsa-miR-6727-3p, hsa-miR-6731-5p, hsa-miR-6736-5p,
hsa-miR-6741-5p, hsa-miR-6745, hsa-miR-6747-3p, hsa-miR-6750-5p, hsa-miR-6756-5p, hsa-miR-6758-5p, hsa-miR-676-3p, hsa-miR-676-5p, hsa-miR-6766-5p, hsa-miR-6768-3p, hsa-miR-6769a-5p, hsa-miR-6769b-5p, hsa-miR-6770-5p, hsa-miR-6778-3p, hsa-miR-6780b-5p, hsa-miR-6783-5p, hsa-miR-6785-5p, hsa-miR-6787-3p, hsa-miR-6790-3p, hsa-miR-6797-5p, hsa-miR-6807-5p, hsa-miR-6809-3p, hsa-miR-6811-5p, hsa-miR-6817-5p, hsa-miR-6821-3p,
hsa-miR-6822-5p, hsa-miR-6823-5p, hsa-miR-6832-5p, hsa-miR-6837-3p, hsa-miR-6838-5p, hsa-miR-6847-5p, hsa-miR-6853-3p, hsa-miR-6856-3p, hsa-miR-6856-5p, hsa-miR-6864-3p, hsa-miR-6867-5p, hsa-miR-6870-5p, hsa-miR-6875-3p, hsa-miR-6876-5p, hsa-miR-6880-5p, hsa-miR-6883-5p, hsa-miR-6884-3p, hsa-miR-6886-3p, hsa-miR-6891-5p, hsa-miR-6892-5p, hsa-miR-6894-3p, hsa-miR-7-1-3p, hsa-miR-7-2-3p, hsa-miR-7-5p, hsa-miR-7106-3p,
hsa-miR-7111-5p, hsa-miR-7113-3p, hsa-miR-7114-5p, hsa-miR-7151-3p, hsa-miR-764, hsa-miR-766-5p, hsa-miR-7847-3p, hsa-miR-7856-5p, hsa-miR-8055, hsa-miR-8062, hsa-miR-8063, hsa-miR-8065, hsa-miR-8071, hsa-miR-8085, hsa-miR-8485, hsa-miR-873-5p, hsa-miR-874-3p, hsa-miR-876-5p, hsa-miR-892c-5p, hsa-miR-9-5p, hsa-miR-92a-3p, hsa-miR-92b-3p, hsa-miR-93-3p, hsa-miR-938, hsa-miR-942-3p,
hsa-miR-96-5p
